Disease: isolated microphthalmia 7
Species: Xenopus tropicalis
Database: Alliance of Genome Resources disease annotations
Description: An isolated microphthalmia characterized by unilateral microphthalmia that has material basis in caused by mutation in the GDF3 gene on chromosome 12p13.
Identifier: DOID:0060838
Synonyms: MCOP7
Parent terms: is a autosomal dominant disease; is a isolated microphthalmia
Evidence codes: IEA electronic annotation

Associated genes (2):
- gdf3 (growth differentiation factor 3): implicated via orthology, IEA based on GDF3 (Hsa)
- gdf1 (growth differentiation factor 1): implicated via orthology, IEA based on GDF3 (Hsa)
